# HP_LOW_SELF_ESTEEM

Organism: Homo sapiens
Source: MSigDB 2026.2.Hs, Human Phenotype Ontology

Low self-esteem. Persistent, excessively negative, and critical thoughts of one's personal abilities, attributes, or any feature related to the self and self-attitude. The affected individual believes they are a lesser being compared to others in their social peer group. []

Members (11):
- NECTIN1 (nectin cell adhesion molecule 1)
- GABRG2 (gamma-aminobutyric acid type A receptor subunit gamma2)
- MSX1 (msh homeobox 1)
- JRK (Jrk helix-turn-helix protein)
- TP63 (tumor protein p63)
- CACNA1H (calcium voltage-gated channel subunit alpha1 H)
- GABRA1 (gamma-aminobutyric acid type A receptor subunit alpha1)
- FMO3 (flavin containing dimethylaniline monoxygenase 3)
- GABRB3 (gamma-aminobutyric acid type A receptor subunit beta3)
- IRF6 (interferon regulatory factor 6)
- TAF11 (TATA-box binding protein associated factor 11)

Exact source: HP:0031469
